Disease: retinitis pigmentosa 85
Species: Homo sapiens
Database: GenCC gene-disease validity submissions
Identifier: MONDO:0032689

Genes (1):
- AHR (aryl hydrocarbon receptor): strong (autosomal recessive, Labcorp Genetics (formerly Invitae)) PMID:24106308 PMID:28851966; limited (autosomal recessive, G2P) PMID:29726989; moderate (autosomal recessive, PanelApp Australia) PMID:29726989
